microRNA set: MED4
Species: Homo sapiens
Database: miEAA, NPInter mature

microRNAs (40):
- hsa-miR-3167
- hsa-miR-34a-3p
- hsa-miR-524-3p
- hsa-miR-1297
- hsa-miR-4328
- hsa-miR-26b-3p
- hsa-miR-668-3p
- hsa-miR-3163
- hsa-miR-3142
- hsa-miR-135a-5p
- hsa-miR-1243
- hsa-miR-449a
- hsa-miR-449b-3p
- hsa-miR-575
- hsa-miR-9-3p
- hsa-miR-7-2-3p
- hsa-miR-199a-3p
- hsa-miR-18b-3p
- hsa-miR-495-3p
- hsa-miR-135b-3p
- hsa-miR-589-3p
- hsa-miR-192-3p
- hsa-miR-452-3p
- hsa-miR-3119
- hsa-miR-513a-3p
- hsa-miR-1283
- hsa-miR-548c-3p
- hsa-miR-4282
- hsa-miR-2054
- hsa-miR-539-5p
- hsa-miR-26a-2-3p
- hsa-miR-4275
- hsa-miR-3065-3p
- hsa-miR-520d-3p
- hsa-miR-548g-3p
- hsa-miR-7-1-3p
- hsa-miR-335-3p
- hsa-miR-34c-3p
- hsa-miR-105-3p
- hsa-miR-199b-3p
